# urolithiasis

Organism: Mus musculus (genes given as human orthologs)
Source: Harmonizome dataset MPO Gene-Phenotype Associations
Set type: phenotype
Association: gene-phenotype associations from phenotyping studies of knockout mice
Measurement: association by various assays depending on phenotype

presence of calculi in any part of the urinary system (Mammalian Phenotype Ontology, MP_0005360)

Genes (17):
AGXT, AHR, APRT, ATP6V0A4, CAV1, CHRNA3, CLDN16, GRHPR, OTC, SLC26A1, SLC26A6, SLC2A9, SLC3A1, SLC7A9, SPTB, UMOD, UOX

Link: http://www.informatics.jax.org/searches/Phat.cgi?id=MP:0005360
